INTELLECTUAL DEVELOPMENTAL DISORDER WITH SHORT STATURE AND VARIABLE SKELETAL ANOMALIES
Homo sapiens, Rat Genome Database disease ontology annotations

Identifier: DOID:9007433
Synonyms: IDDSSA; WIPI2-related condition
Parent terms: is a Neurodevelopmental Disorders; is a Musculoskeletal Abnormalities
Evidence codes: IAGP association of genotype and phenotype

Genes annotated directly (1):
- WIPI2 (WD repeat domain, phosphoinositide interacting 2): IAGP from ClinVar; IAGP from OMIM; IAGP from ClinVar PMID:25741868; 1 more
